Organism: Homo sapiens
Source: Harmonizome dataset HPO Gene-Disease Associations
Set type: phenotype
Association: gene-phenotype associations by mapping disease genes to disease phenotypes
Measurement: association by data aggregation

Genes (91):
CANT1, GPC3, RMRP, B3GAT3, BCR, COL10A1, BMP2, DOCK6, TWIST1, ZMPSTE24, PTCH2, TGFBR2, BANF1, SETBP1, HOXD13, ARID1B, SMARCB1, NOTCH1, TFAP2B, EVC, IFT43, DDR2, SMARCA2, SMARCA4, RAB3GAP1,
H19, DSP, SMARCE1, PTHLH, COL2A1, B3GALT6, ARSL, CRKL, IHH, TRPV4, ARHGAP31, FTSJ1, KDM5C, CLCN7, POC1A, JAG1, ZBTB20, ARID1A, RPS6KA3, WDR19, FGFR2, TRPS1, PIGV, CHST3, FIG4,
PCNT, PITX1, CTSC, GDF5, EVC2, IFT122, RNU4ATAC, CTSK, STAMBP, MGP, PTCH1, KIF7, COMP, WNT7A, NFIX, SUFU, EDA2R, WDR35, EOGT, LMNA, GGCX, LMBR1, WNT5A, HOXA13, FLNA,
ABCC9, SOX11, NOTCH2, RBPJ, KCNJ8, RAB3GAP2, MAPK1, TBC1D24, NOG, PHF6, TBX3, KIF22, ROR2, BMPR1B, FAM111A, EDA

Set: abnormality of the distal phalanx of finger
Any anomaly of distal phalanx of finger. (Human Phenotype Ontology, HP_0009832)
Link: http://compbio.charite.de/hpoweb/showterm?id=HP:0009832
